# MP_FETAL_CARDIOMYOCYTE_DISARRAY

Organism: Mus musculus
Source: MSigDB 2026.2.Mm, Mammalian Phenotype Ontology

disorganization or loss of the normal orientation and/or alignment of the fetal and neonatal heart cells that undergo proliferation and are not yet terminally differentiated into binucleate or multinucleate cardiac myocytes

Members (8):
- Parva (parvin, alpha)
- Daam1 (dishevelled associated activator of morphogenesis 1)
- Actc1 (actin, alpha, cardiac muscle 1)
- Slc8a1 (solute carrier family 8 (sodium/calcium exchanger), member 1)
- Myh10 (myosin, heavy polypeptide 10, non-muscle)
- Myo18b (myosin XVIIIb)
- Casz1 (castor zinc finger 1)
- Th (tyrosine hydroxylase)

Exact source: MP:0031613
